Disease: factor 5 and Factor VIII, combined deficiency of, 2
Species: Homo sapiens
Database: GenCC gene-disease validity submissions
Identifier: MONDO:0013331

Genes (1):
- MCFD2 (multiple coagulation factor deficiency 2, ER cargo receptor complex subunit): definitive (autosomal recessive, Ambry Genetics); definitive (autosomal recessive, ClinGen) PMID:12717434 PMID:15886209; strong (autosomal recessive, Genomics England PanelApp); strong (autosomal recessive, Labcorp Genetics (formerly Invitae)) PMID:12717434 PMID:17971482; 1 more
